Structure: coxa
Species: Drosophila melanogaster
Database: Alliance of Genome Resources curated wild-type expression
Description: Proximal most segment of the adult leg. It connects proximally to the thorax and distally to the trochanter.
Identifier: FBbt:00004641
Parent terms: is a segment of leg
Child terms with annotated genes: prothoracic coxa (1); hair plate of coxa (1)

Genes expressed here (1):
- per (period): (adult stage, in situ reporter) PMID:19874792

Further genes annotated to more specific terms (1):
smid
